# MP:0001324 abnormal eye pigmentation

Organism: Mus musculus
Source: Enrichr library MGI Mammalian Phenotype 2017
Set type: genes associated with a phenotype

Genes (16):
Dph1, Dtnbp1, Hps4, Kat14, Lyst, Mcph1, Mitf, Ncoa6, Oca2, Pdpk1, Prom1, Rab38, Slc45a2, Spns2, Tyr, Vps33a
